# PMC2579774__F4

Organism: Homo sapiens
Source: Harmonizome dataset PFOCR Pathway Figure Associations 2024
Set type: pathway
Association: protein-pathway associations extracted from figures in published literature
Measurement: association by literature curation

HIV-1 infected astrocytes and the microglial proteome (Pathway Figure Optical Character Recognition, )

Genes (9):
CNBP, EGR1, ENO1, GLUL, GM2A, HSPA9, RPLP2, TP53, ZNF148

Study: PMC2579774
Link: https://pfocr.wikipathways.org/figures/PMC2579774__F4.html
